Organism: Candida tropicalis MYA-3404
Source: Gene Ontology annotations
Aspect: biological process
Evidence codes: IEA electronic annotation

Genes annotated directly (2):
- CTRG_00456 (uncharacterized protein): acts upstream of or within, IEA
- CTRG_05269 (aminophospholipid-translocating P4-type ATPase): acts upstream of or within, IEA

GO term: sphingolipid translocation
The movement of a sphingolipid molecule from one leaflet of a membrane bilayer to the opposite leaflet.
Identifier: GO:0099039
Parent terms: is a lipid translocation; is a nitrogen compound transport
